Phenotype: abnormal renal glomerulus basement membrane thickness
Species: Mus musculus
Database: Mouse Genome Informatics, Mammalian Phenotype annotations of single-gene genotypes
Description: increased or decreased width of the layer of extracellular matrix that lies between the endothelium of the glomerular capillaries and the podocytes of the inner or visceral layer of the Bowman capsule
Identifier: MP:0011349
Synonyms: abnormal GBM thickness; abnormal glomerular basement membrane thickness; abnormal glomerulus basement membrane thickness; abnormal kidney glomerulus basement membrane thickness
Parent terms: is a abnormal renal glomerulus basement membrane morphology
Child terms with annotated genes: increased renal glomerulus basement membrane thickness (26); decreased renal glomerulus basement membrane thickness (2)

Genes whose perturbation gives this phenotype (4):
- Smad3 (SMAD family member 3): Smad3<tm1Sche>/Smad3<tm1Sche> PMID:17804483
- Vegfa (vascular endothelial growth factor A): Vegfa<tm1Pec>/Vegfa<tm1Pec> PMID:12039984
- Col4a3 (collagen, type IV, alpha 3): Col4a3<tm1Dec>/Col4a3<tm1Dec> PMID:8956999; Col4a3<tm1Dec>/Col4a3<tm1Dec> PMID:20847057
- Ager (advanced glycosylation end product-specific receptor): Ager<tm1.1Arnd>/Ager<tm1.1Arnd> PMID:12651605

Further genes annotated to more specific terms (26):
Myo1e, Wt1, Itga3, Ddr1, Lmx1b, Ins2, Pkn1, Col4a4, a, Mtss1, Rtn3, Rrm2b, Fas, Clec2h, Col4a5, Lep, Gprc5a, Gdnf, E2f2, Crim1, Bbs10, Cd151, Grm1, Lamb2, Rhpn1,
Myo9a
